autosomal dominant Robinow syndrome 3
Drosophila melanogaster, Alliance of Genome Resources disease annotations

A Robinow syndrome characterized by autosomal dominant inheritance of mesomelia, genital hypoplasia, and distinctive facial features comprising frontal bossing, prominent eyes, and a depressed nasal bridge that has material basis in heterozygous mutation in the DVL3 gene on chromosome 3q27.

Identifier: DOID:0060767
Synonyms: DRS3; DVL3-RELATED CONDITION
Parent terms: is a autosomal dominant disease; is a Robinow syndrome
Evidence codes: IEA electronic annotation

Associated genes (1):
- dsh (dishevelled): implicated via orthology, IEA based on DVL3 (Hsa)
